Set: C8166
Species: Homo sapiens
Database: Enrichr library DepMap CRISPR GeneDependency CellLines 2023
Set type: genes whose CRISPR knockout reduces the fitness of a cancer cell line
Resource: https://depmap.org/

Genes (658):
ABHD11, ABHD15, ACD, ACSL4, ADRM1, ADSS2, AGPAT5, AHR, AIP, AK2, AKIRIN1, AKTIP, ALAS1, ALDH18A1, ALG10B, AMFR, ANKRD17, ANP32E, AP3S2, ARF6, ARMC10, ARMC5, ARMH3, ASCL1, ATAD5,
ATP1B3, ATP5MC1, ATP5ME, ATP5MG, ATP5PF, ATP5PO, ATRX, AURKAIP1, BACH2, BAIAP2, BATF, BCAS3, BCDIN3D, BCL2L12, BIRC6, BMF, BNIP3, BRCA2, BRD1, BRD2, BRIP1, BRK1, BSCL2, BTBD9, C16orf86,
C17orf58, C22orf39, C2orf68, CACNB3, CACYBP, CAD, CAPRIN1, CARM1, CASC3, CBFB, CCDC12, CCDC137, CCDC184, CCDC22, CCDC51, CCND2, CDC25A, CDK2AP2, CELF2, CEMP1, CENPF, CENPO, CENPX, CEPT1, CERS2,
CHAC1, CHCHD3, CHTF18, CHUK, CHURC1, CIC, CIRSR, CKS2, CLCC1, CLDN7, CLTB, CMIP, CNIH4, CNOT11, CNOT9, CNPY4, COA7, COASY, COG2, COG5, COMMD6, COMMD8, COPS9, COQ10B, COQ2,
CORO1A, CORO6, COX11, COX5B, COX6B1, COX6C, COXFA4, CPAMD8, CPNE2, CREBBP, CRTAP, CSKMT, CTDNEP1, CTRB2, CTXN1, CYB5B, CYC1, CYP4F2, DARS2, DAXX, DAZAP1, DBI, DCAF10, DDB2, DEPDC1,
DGCR6L, DHRS1, DIDO1, DIRAS3, DLG4, DLK2, DLST, DMKN, DNAJA1, DNLZ, DOLK, DPH2, DPPA2, DPY30, DRAP1, DROSHA, DSTN, DUSP22, DUXA, DYNLT1, E2F1, EED, EGR1, EHBP1L1, EIF3K,
EIF4E2, EIF4EBP1, EIF4EBP2, ELK4, ELOA, EMC4, EMC6, EMC9, EP300, EPC1, EPM2AIP1, EPOP, EPS8L2, ERAL1, ESCO2, EXOC8, EZH2, F3, FAAP100, FAAP20, FAM50A, FANCF, FANCL, FBLIM1, FBXO36,
FCHO1, FEV, FGFBP3, FGFR1OP2, FH, FOXK1, FPGS, FRG1, FZD9, GALE, GAPVD1, GATA4, GATC, GDF11, GET4, GIGYF1, GLRX3, GNG4, GOLGA6B, GOLGA7, GON7, GPI, GPR132, GPR137C, H1-2,
H1-3, H1-4, H2AC7, H2AC8, H2BC10, H2BC14, H2BC26, H2BC3, H3C1, H3C11, H3C2, H3C4, H3C7, H4C1, H4C4, H4C5, H4C9, HAPSTR1, HARS2, HAT1, HCRT, HEATR3, HEMK2, HES4, HES7,
HEXIM1, HJV, HLA-A, HNRNPA0, HNRNPA1, HNRNPA2B1, HNRNPUL2, HOXB3, HOXC10, HSD17B10, HSD17B12, HSF1, HSPA14, HUS1, IDH3A, IKBKB, IKBKG, IKZF2, IL1A, IL36G, IL6ST, IMPDH2, INCA1, INO80E, IPPK,
IRAK1BP1, IRAK2, IRF2BPL, IRF4, ITM2B, ITPK1, IWS1, JAZF1, JUNB, JUND, KCNJ9, KCTD5, KCTD8, KDM8, KEAP1, KIAA1143, KIAA2013, KIF18B, KIF2C, KLF16, KMT2D, KMT5B, KRTAP10-9, KRTAP4-3, L3HYPDH,
LAGE3, LAMTOR4, LARP6, LCE3A, LENG8, LGALS9B, LIAS, LIG1, LIMD2, LIN9, LLPH, LRCH3, LRRC37A2, LRRC37B, LSM12, LST1, LTA, LTB4R, LYRM2, MALSU1, MAP3K11, MAP3K6, MARCHF9, MAST1, MBNL1,
MBTPS2, MCCD1, MDH2, MDM2, MED10, MED16, MED19, MED24, MED25, MEMO1, MESP2, METTL17, METTL21A, METTL23, MGAT2, MIEN1, MINDY2, MIOS, MIPEP, MKNK2, MMGT1, MOG, MOGS, MPHOSPH8, MRPL1,
MRPL14, MRPL15, MRPL16, MRPL17, MRPL18, MRPL19, MRPL23, MRPL24, MRPL3, MRPL40, MRPL46, MRPL48, MRPL50, MRPL58, MRPL9, MRPS18B, MRPS18C, MRPS27, MRPS28, MRPS30, MRPS31, MRPS35, MSH3, MSI1, MSL1,
MT1G, MT1X, MT2A, MTMR4, MYBL2, MYD88, MZT2A, MZT2B, NAMPT, NCLN, NCOA4, NDUFA12, NDUFA8, NDUFB6, NDUFS3, NFE2L3, NFKB1, NFKB2, NFKBIZ, NGRN, NISCH, NMNAT1, NOA1, NPEPPS, NPHS1,
NPM3, NRAS, NSMCE1, NSMCE4A, NUDT16L1, NUTM2A, NXT1, OAZ1, OGA, OLFML3, OR10A4, OR1D5, OR1E2, OR2T2, OR2T35, OR4D2, OR4K1, OR5AU1, OR5L2, OR6C6, OTUD5, OVCA2, P2RX4, PAGR1, PARL,
PARN, PARS2, PBX2, PCMT1, PCSK9, PDCD5, PDCD6IP, PDCL, PDF, PDS5A, PDSS1, PDSS2, PEDS1, PET117, PEX1, PEX6, PHF12, PIGL, PIGO, PIK3CD, PLA2G4D, PLAUR, PMVK, PNKP, PNMA1,
POLG2, POLM, POLQ, POLR1D, POU2F1, PPA2, PPCDC, PPIH, PPM1D, PPP1R3E, PPP2R2A, PPP6C, PRKAR1A, PRODH2, PRR7, PRRX2, PSMD9, PSMG1, PSTK, PTAR1, PTBP1, PTDSS1, PTGER3, PTGER4, PTMS,
PTOV1, PTTG1, PYGL, R3HDM1, RAB11A, RAB13, RAB6A, RABIF, RAC3, RANBP1, RARS2, RASL11B, RBBP7, RBM10, RBM34, RCC1L, RCE1, RCHY1, REL, RELA, REX1BD, REXO2, RGP1, RILP, RMI2,
RMND1, RNF168, RPIA, RPP25L, RPUSD3, RPUSD4, RRAGA, RSRC2, RUNX3, S1PR1, SAMD15, SAYSD1, SCO1, SCO2, SCYL1, SDF2L1, SDHAF1, SEC62, SELENOW, SEMA4B, SEPHS2, SEPSECS, SERF2, SERINC4, SETD1B,
SETD2, SETDB1, SETX, SGCE, SGPP1, SH3GL1, SHE, SHMT2, SIGLEC11, SIMC1, SIVA1, SLC20A1, SLC25A1, SLC25A10, SLC25A38, SLC25A41, SLC25A5, SLC27A2, SLC29A4, SLC30A9, SLC35D1, SLC3A2, SLC4A7, SLC7A5, SMG8,
SMIM29, SNX18, SNX32, SOWAHC, SPATS1, SPINT1, SPMAP1, SPTSSA, SRD5A3, SREBF1, SREBF2, SRM, SRPK1, SRRD, SRRM2, SS18, SSH2, SSX5, STEEP1, STK11, STX10, STX4, SUZ12, SYNCRIP, SYNGR2,
SYNPO2L, TADA1, TADA2A, TADA3, TAF13, TAF1D, TAF5L, TAFAZZIN, TAP1, TAPBP, TATDN3, TBL1XR1, TCERG1, TCFL5, TECR, TEDC2, TEFM, TFAP4, TIE1, TIMM8A, TLCD1, TMCO6, TMED9, TMEM151B, TMEM167A,
TMEM230, TMEM242, TMEM41A, TMX1, TMX2, TNFAIP8, TNFRSF4, TNRC6C, TOR2A, TOX4, TPK1, TRIM28, TRIM45, TRIM61, TRIM9, TRIP6, TSFM, TSLIG3B, TTC33, TUBG2, TWF1, TXNL1, TYRO3, UBE2Q1, UBE2S,
UBE2Z, UBR5, UCHL5, UGP2, UMPS, UNC50, UQCC2, UQCC3, UQCR10, UQCR11, UQCRB, UQCRQ, USE1, USP15, USP24, USP50, UXS1, VAT1, VCF2, VOPP1, VPS54, VTCN1, VTI1B, WARS2, WASHC2C,
WASHC3, WASHC5, WDR48, WDR83OS, WRAP53, WRN, XKR7, XRCC2, XYLT2, YJEFN3, YPEL1, YPEL3, YTHDF2, YWHAG, ZBTB45, ZBTB7A, ZFAND5, ZFC3H1, ZFP36L1, ZFP36L2, ZNF143, ZNF217, ZNF284, ZNF296, ZNF417,
ZNF469, ZNF587, ZNF658, ZNF98, ZNG1A, ZP3, ZRANB2, ZSWIM7
